Organism: Homo sapiens
Source: miEAA, miRTarBase mature

microRNAs (16):
hsa-miR-193a-3p hsa-miR-193b-3p hsa-miR-3622b-5p hsa-miR-375-3p hsa-miR-4279 hsa-miR-4453 hsa-miR-4538 hsa-miR-4661-5p hsa-miR-4704-5p hsa-miR-4720-5p hsa-miR-4799-3p hsa-miR-5588-5p hsa-miR-629-3p hsa-miR-6508-5p hsa-miR-8067 hsa-miR-892b

microRNA set: EBAG9
